transcription coactivator activity
Saccharomyces cerevisiae S288C, Gene Ontology annotations

A transcription coregulator activity that activates or increases the transcription of specific gene sets via binding to a DNA-binding transcription factor at a specific genomic locus, either on its own or as part of a complex. Coactivators often act by altering chromatin structure and modifications. For example, one class of transcription coactivators modifies chromatin structure through covalent modification of histones. A second class remodels the conformation of chromatin in an ATP-dependent fashion. A third class modulates interactions of DNA-bound DNA-binding transcription factors with other transcription coregulators. A fourth class of coactivator activity is the bridging of a DNA-binding transcription factor to the general (basal) transcription machinery. The Mediator complex, which bridges sequence-specific DNA binding transcription factors and RNA polymerase, is also a transcription coactivator.

Identifier: GO:0003713
Synonyms: transcription co-activator activity
Parent terms: is a transcription coregulator activity
Aspect: molecular function
Evidence codes: IBA biological aspect of ancestor; IDA direct assay; IEA electronic annotation; IGI genetic interaction; IMP mutant phenotype; IPI physical interaction; ISA sequence alignment; ISS sequence or structural similarity

Genes annotated directly (43):
- BUR6 (negative cofactor 2 transcription regulator complex subunit BUR6): enables, IDA PMID:12237409
- NRS1 (Nrs1p): enables, IDA (part of cellular response to nitrogen starvation; part of positive regulation of transcription by RNA polymerase II) PMID:35239649
- SRB5 (Srb5p): enables, IMP PMID:15831453
- KAR4 (Kar4p): enables, IPI with STE12 PMID:41732116
- HFI1 (Hfi1p): enables, IMP PMID:10048020; IBA
- SUB1 (chromatin-binding transcription coactivator SUB1): enables, IEA; IBA; ISS PMID:8617240
- NDD1 (Ndd1p): enables, IDA PMID:10207056; IMP PMID:10207056
- MED6 (mediator complex subunit MED6): enables, IDA PMID:9234719; IBA
- HAP4 (transcription factor HAP4): enables, IMP PMID:2123465
- PGD1 (Pgd1p): enables, IMP PMID:15254252
- MED7 (mediator complex subunit MED7): enables, IDA PMID:19057509; IBA
- SGF11 (SAGA histone acetyltransferase complex subunit SGF11): enables, IEA
- GAL11 (Gal11p): enables, IMP PMID:15254252; IDA PMID:8378310
- NCB2 (negative cofactor 2 transcription regulator complex subunit NCB2): contributes to, IDA PMID:8948634
- SRB4 (Srb4p): enables, IMP PMID:19805365; IPI with RPB3 (has input RPB3) PMID:21415355; IPI with RPB3 PMID:21415355
- MED11 (Med11p): enables, IMP PMID:18691966
- CRF1 (Crf1p): enables, IMP (part of positive regulation of transcription by RNA polymerase II) PMID:38639144
- SIN3 (transcriptional regulator SIN3): enables, IMP PMID:14737171
- SRB8 (Srb8p): enables, IDA PMID:20505076; IMP PMID:20505076; IBA
- CSE2 (Cse2p): enables, IDA PMID:19077037
- MED2 (Med2p): enables, IMP PMID:15254252
- SUS1 (Sus1p): enables, IEA; IBA
- FKH2 (forkhead family transcription factor FKH2): enables, IDA PMID:10899128
- CYC8 (transcription regulator CYC8): enables, IDA PMID:9867831; IGI with TUP1 PMID:9867831; IPI with RTG3 (has input RTG3) PMID:9867831
- ROX3 (Rox3p): enables, IMP PMID:15831453; IBA
- STB1 (Stb1p): enables, IPI with SWI6 (has input SWI6) PMID:10409718; IPI with SWI6 (has input SWI6) PMID:12832490; IPI with SWI6 (has input SWI6) PMID:18794370
- SSN2 (Ssn2p): enables, IDA PMID:15601835; IMP PMID:15601835; IBA
- ZUO1 (zuotin): enables, IMP (has input PDR1) PMID:23036859
- SOH1 (mediator complex subunit SOH1): enables, IDA PMID:19057509
- MATALPHA1 (transcriptional co-activator mating type protein alpha): enables, IMP PMID:6337727
- SRB7 (Srb7p): enables, IDA PMID:11118219
- ADA2 (chromatin-binding transcription regulator ADA2): enables, IDA PMID:7972120; IEA; IBA
- SWI6 (transcriptional regulator SWI6): enables, IDA PMID:9719633; IMP PMID:9719633
- IMP21 (Imp21p): enables, IDA PMID:8628275
- DAL81 (Dal81p): enables, IDA PMID:21515579; IMP PMID:21515579
- DST1 (transcription elongation factor DST1): enables, IMP PMID:15767671
- MET4 (Met4p): enables, IDA PMID:9799240
- HMLALPHA1 (transcriptional co-activator mating type protein alpha): enables, ISA PMID:7034964
- SUA7 (transcription factor SUA7): enables, IDA PMID:10464320; IMP PMID:10464320
- SRB2 (Srb2p): enables, IMP PMID:15831453; IDA PMID:1591782; IBA
- ADR1 (DNA-binding transcription factor ADR1): enables, IPI with ADA2 (has input ADA2) PMID:8943299; IPI with GCN5 (has input GCN5) PMID:8943299
- IFH1 (Ifh1p): enables, IGI with CRF1 PMID:15620355; IGI with FHL1 PMID:15620355; IMP PMID:15620355
- RPD3 (histone deacetylase RPD3): enables, IMP PMID:14737171; IPI with HMF1 (has input HMF1) PMID:14737171

Genes annotated directly: enables, IBA (6):
FUN19, NGG1, SIN4, TAF6, TAF9, YOR338W

Complexes and other annotated entities (1):
- Core mediator complex: enables, IDA PMID:16263706
